Organism: Mus musculus
Source: Enrichr library MGI Mammalian Phenotype Level 4 2024
Set type: genes associated with a phenotype
Resource: http://www.informatics.jax.org/

Genes (20):
Aqp4, Bmal1, Cftr, Cyp19a1, Egr1, Esr1, Fshr, Gata4, Kdm5b, Kiss1, Kiss1r, Lepr, Lhx3, Mark2, Nsmf, Tacr3, Ube3a, Vdr, Vgf, Whrn

Gene list: Decreased Uterus Weight MP:0004905
